Organism: Homo sapiens
Source: Harmonizome dataset TargetScan Predicted Nonconserved microRNA Targets
Set type: microRNA
Association: target gene-microRNA associations predicted using nonconserved miRNA seed sequences
Measurement: association by computational motif search

Genes (360):
CLDN2, RPS24, STRADB, TNFSF9, MBTD1, SERPINA5, FHIP2A, TSSK4, GLI1, PRRT2, SPAG16, DCDC2B, BLOC1S3, KRTDAP, ZNF843, SPATA9, COL4A4, TC2N, UTP25, ATXN2, AJUBA, FAM120C, SPATA6L, ARHGEF2, PUS7L,
CBX2, MIMS2, AQP5, AQP6, DNMT3A, PIWIL1, C6orf47, MIEF2, PARP16, DCLK2, TBC1D4, CHKA, POLR3H, SRRM3, GOLT1A, RIC8B, CCDC12, TMEM9, MYDGF, PDHA1, ELOVL1, LOXHD1, CHCHD3, STMN2, MIR646HG,
AOC3, MCTP2, RNF220, CD300LF, CALML4, AMN, TSPYL2, SDC4, GRWD1, LITAF, NRBP1, FAM3A, PIP5K1A, EPM2AIP1, TRPC5, ZC3H14, COMMD9, PADI3, WSCD2, VAV2, SHISA6, TCAP, GLB1L2, NASP, TRIOBP,
ICA1, NOTCH3, INKA2, KLF17, DYDC2, RBFOX1, DCAF12, RELCH, TRIM29, VAC14, UAP1L1, TMEM105, GID8, NEURL1B, ACTC1, RASGRP3, NEDD1, INHBB, METTL6, SEPTIN2, CDK2, GTF2I, PALM, SEMA4A, CAMKK2,
MELTF, EGF, NUMBL, DNAAF9, PIP4K2B, SETD1A, TEX2, TCN2, WNT3, SLC8A2, ABCA9, TSPAN11, UBTD2, KLHDC3, GPC4, HCAR1, GFPT1, TTC5, CDK17, C8orf44, TLL2, GRIN1, NOL6, ADH1A, ODF2L,
FLVCR2, SLC29A4, TTYH3, ALDH1L1, CLN6, ARAP2, EIF4H, KHSRP, DHRS2, TGFBR2, VSX2, PRXL2C, BSDC1, VMA12, PLCB4, TNF, PDK1, FRAT1, CNGB1, C1orf122, SCML1, TARBP2, CMTM6, BCL2L1, FNDC5,
SLC6A15, PLAT, DDX4, GTPBP8, MRPL57, ZNF706, DDX23, GMEB2, RASA4, AP1M2, ABCC5, ADH1B, MAGI1, MTMR12, LRRC41, LONRF1, ATF7, PILRB, ZNF572, FMNL3, FRMPD2, SNX33, ZFYVE21, MYOZ3, MAPK9,
TRIM25, NUTM2D, SNX20, FAM3B, AHNAK, PTEN, NSD1, B4GALT1, LGMN, KCNE4, UTRN, LSM14B, BRPF1, PPP1R16B, CD86, ZNF185, POLA1, PLD1, RAB11FIP4, TXN2, CEP44, PATZ1, GPN1, PTPN18, PLEKHB1,
CYP27C1, FANK1, AKT2, USP35, ISLR, COLGALT1, TOR4A, ZSCAN26, FAM222B, LYRM4, RPUSD3, RNF141, SNTN, TBC1D25, ELOVL2, KMT5C, BIRC5, NKAIN4, CD8B, C1orf74, GPR107, PTCH1, ZKSCAN3, MCIDAS, SMYD5,
VMA21, SHANK3, ORMDL2, DLG5, TBC1D32, ICAM5, SERTAD3, THYN1, ZRANB2, ITGA10, HSD17B3, LDAF1, KCNQ2, SMIM10, FGD1, MANBAL, MAGOHB, KCNJ5, ZNF263, HMBS, SRRM4, NAGS, ZNF264, AQP3, S100Z,
RAB35, EPX, FAM169A, SH3BP5, SLC25A10, POU2F2, ARRDC5, BET1L, ZMYM2, TTLL2, ZNF512B, JPH2, PLXNA3, ENSA, EN2, TRAFD1, LRCH1, KLHL18, POLI, JAK3, RFTN1, FLNB, TBX3, RIN1, C1QTNF2,
GOLGA7B, CAPN9, MRPS2, C19orf47, DUSP2, OTOP2, CELF1, TSPAN31, EFNA5, ACTR5, ALDH8A1, B4GALT3, LUZP1, NR2E3, DPYSL5, BCL7A, COL26A1, LPAR2, NEFM, USB1, RPA2, KIF14, NKPD1, SRL, CLASP1,
CTPS2, SRPRA, ZFP90, FADS2, PRPF40A, RNF185, SLC7A2, RNF187, SLC25A39, B3GAT1, TGM2, F8, ZNF385C, LMAN1L, LRG1, XBP1, TGFB1, TMEM235, CNTLN, MVK, SLC11A1, SIK3, STING1, TPM4, DPP7,
DUSP3, SEC22C, CARD14, HAPLN1, GGCX, PCBD1, ARC, NRIP3, YAP1, EPO, GATAD2B, TMEM59L, TRAPPC2, ZNF483, OTUB2, TAF1, CSDC2, RGS9, C11orf86, BMP1, GPR62, ALKBH5, ALKBH6, MKI67, DUSP13B,
PLAC4, MUM1, CYB5B, TMEM97, ZC4H2, CD79A, STXBP5, ZBTB45, MMP24, PLK3

Gene list: hsa-miR-3943
Link: http://www.targetscan.org/cgi-bin/targetscan/vert_70/targetscan.cgi?mirg=hsa-miR-3943
